Gene list: igfbp2
Species: Homo sapiens
Database: Harmonizome dataset GeneRIF Biological Term Annotations
Description: insulin-like growth factor binding protein 2, 36kDa.  (NCBI Entrez Gene Database, 3485)
Set type: biological term
Association: gene-biological term associations from literature-supported statements describing functions of genes
Measurement: association by literature curation

Genes (42):
IGFBP2, IGFBP5, CASP3, PTEN, MSLN, IL1B, CTNNB1, IL6, INS, CHI3L1, ESR1, IGFBP3, MTOR, ITGB1, IGFBP1, KPNA2, INSR, L1CAM, IGFBP4, IGF1, IGF2, IGF2R, ITGA5, CD24, ADIPOQ,
GLI3, OBSL1, MAPRE1, LRG1, NTF3, IGF1R, EZR, GFAP, CAT, NFKB1, A2M, LEP, APC, MIIP, OGN, MMP9, CDC20
